# Kinome_1209

Organism: Homo sapiens
Source: DSigDB
Evidence: kinase inhibitor profiling, Roche panel

Targets (3):
- CSF1R (colony stimulating factor 1 receptor): Ki 6.30957 nM
- JAK2 (Janus kinase 2): Ki 2.51189 nM
- WEE1 (WEE1 G2 checkpoint kinase): Ki 3.16228 nM
